axon midline choice point recognition
Caenorhabditis elegans, Gene Ontology annotations

The recognition of molecules at the central nervous system midline choice point by an axon growth cone; this choice point determines whether the growth cone will cross the midline.

Identifier: GO:0016199
Parent terms: is a axon choice point recognition
Aspect: biological process
Evidence codes: IEA electronic annotation; IGI genetic interaction

Genes annotated directly (3):
- unc-40 (Netrin receptor unc-40): involved in, IGI with madd-2 PMID:21338947
- slt-1 (Slit homolog 1 protein): involved in, IGI with madd-2 PMID:21338947; IEA
- madd-2 (E3 ubiquitin-protein ligase TRIM9): involved in, IGI with unc-40 PMID:21338947; IGI with slt-1 PMID:21338947
